Organism: Candida albicans SC5314
Source: Gene Ontology annotations
Aspect: biological process
Evidence codes: IBA biological aspect of ancestor; IEA electronic annotation; IGI genetic interaction; IMP mutant phenotype

Genes annotated directly (5):
- GPX31: acts upstream of or within, IEA
- TRX1 (thioredoxin): acts upstream of or within, IEA
- TSA1B (Tsa1bp): acts upstream of or within, IGI with CGD:CAL0005458 PMID:16134099; IEA | involved in, IBA
- CAT1 (catalase A): acts upstream of or within, IMP PMID:12906099 | involved in, IBA
- TSA1 (thioredoxin peroxidase): acts upstream of or within, IGI with CGD:CAF0007120 PMID:16134099; IEA | involved in, IBA

Genes annotated directly: involved in, IBA (5):
AHP1, AHP2, CAALFM_C500810CA, CCP1, TRP99

GO term: hydrogen peroxide catabolic process
The chemical reactions and pathways resulting in the breakdown of hydrogen peroxide (H2O2).
Identifier: GO:0042744
Synonyms: H2O2 catabolic process; hydrogen peroxide breakdown; hydrogen peroxide catabolism; hydrogen peroxide degradation
Parent terms: is a catabolic process; is a hydrogen peroxide metabolic process
